Cucurbita maxima: curated Gene Ontology annotations
Source: UniProt-GOA
Evidence codes: EXP inferred from experiment; IDA direct assay; ISS sequence or structural similarity; TAS traceable author statement

1-aminocyclopropane-1-carboxylate synthase activity (molecular function, GO:0016847)
- ACS2 (1-aminocyclopropane-1-carboxylate synthase CMA101): enables, ISS

FAD binding (molecular function, GO:0071949)
- P17569 (Nitrate reductase [NADH]): enables, ISS

isocitrate lyase activity (molecular function, GO:0004451)
- P93110 (Isocitrate lyase): enables, ISS

molybdenum ion binding (molecular function, GO:0030151)
- P17569: enables, ISS

nutrient reservoir activity (molecular function, GO:0045735)
- Q39649 (2S seed storage albumin protein): enables, TAS PMID:8275099

glyoxysome (cellular component, GO:0009514)
- P93110: located in, ISS

storage vacuole (cellular component, GO:0000322)
- Q39649: located in, IDA PMID:8275099

vacuole (cellular component, GO:0005773)
- Q39649: located in, EXP PMID:8275099
